GO term: pantothenate biosynthetic process
Species: Saccharomyces cerevisiae S288C
Database: Gene Ontology annotations
Description: The chemical reactions and pathways resulting in the formation of pantothenate, the anion of pantothenic acid. It is a B complex vitamin that is a constituent of coenzyme A and is distributed ubiquitously in foods.
Identifier: GO:0015940
Synonyms: pantothenate anabolism; pantothenate biosynthesis; pantothenate formation; pantothenate synthesis; vitamin B5 biosynthesis; vitamin B5 biosynthetic process
Parent terms: is a pantothenate metabolic process; is a water-soluble vitamin biosynthetic process; is a modified amino acid biosynthetic process; is a monocarboxylic acid biosynthetic process
Aspect: biological process
Evidence codes: IBA biological aspect of ancestor; IC inferred by curator; IEA electronic annotation; IMP mutant phenotype

Genes annotated directly (4):
- PAN6 (pantoate--beta-alanine ligase PAN6): involved in, IMP PMID:11154694; IEA; IBA
- FMS1 (polyamine oxidase): involved in, IMP PMID:11154694
- PAN5 (2-dehydropantoate 2-reductase PAN5): involved in, IC PMID:11154694; IEA
- ECM31 (3-methyl-2-oxobutanoate hydroxymethyltransferase): involved in, IMP PMID:11154694; IEA; IBA
